Gene set: PMC4957946 F1
Species: Homo sapiens
Database: Enrichr library PFOCR Pathways 2023
Study: PMC4957946
Set type: genes read from a pathway figure of a published paper
Resource: https://pfocr.wikipathways.org/

Genes (15):
EEF2K, EGF, EGFR, IGF1, IGF1R, MLST8, MTOR, PDCD4, PDK1, PTEN, RHEB, RICTOR, TSC1, TSC2, VHL
